Gata2 (GATA binding protein 2) (part 4 of 4)
Mus musculus, UniBind robust binding sites

Method: ChIP-seq peaks with a well-placed motif match, within 1000 bases of a transcription start site; from most of the collection's experiments

Genes with a site, most supported first, continued:
Nudt12os, Gm49859, ENSMUSG00000089586, Dreh, Tmem232, Rab31, Ankrd12, Gm49939, ENSMUSG00000087829, Zbtb14, ENSMUSG00000097282, Gm49910, Snord92, Gm15641, Lclat1, Gm55377, Spast, Gm50020, Ltbp1, Gm50029, ENSMUSG00000092979, Qpct, Galm, Gm50087, Cdkl4,
Map4k3, ENSMUSG00000054957, Gm11096, Slc8a1, Gm9390, Gm4601, Gm24240, Mta3, ENSMUSG00000117564, ENSMUSG00000117393, Abcg8, Abcg5, Prkce, 2010106C02Rik, ENSMUSG00000071036, Socs5, ENSMUSG00000117414, Epcam, Msh2, 4933400B14Rik, Gm6225, Gm50091, Svil, Gm50065, Gm34804,
Kif5b, ENSMUSG00000117519, Ccny, Colec12, Thoc1, Rock1, Ttc39c, Osbpl1a, Gm49970, Impact, Ss18, Cdh2, Dsc2, B4galt6, Trappc8, Garem1, Gm7758, Gm50049, Dtna, Rmp24, ENSMUSG00000095437, Mocos, ENSMUSG00000114511, Gm49980, ENSMUSG00000055771,
Ammecr1l, Polr2d, Gm26533, Iws1, Gm5969, Apc, Reep2, Gm50145, Snhg4, Matr3, 4930471G03Rik, Pfdn1, Gm50199, Sra1, Tmco6, ENSMUSG00000065145, Pcdhga1, Pcdhgb6, Pcdhga11, ENSMUSG00000103081, Gm29994, LOC118568354, Dele1, 1700086O06Rik, Pcdh12,
Fgf1, Arhgap26, Gm15333, ENSMUSG00000118117, Grxcr2, Dpysl3, ENSMUSG00000118002, ENSMUSG00000046487, Ap3s1, Atg12, Hspe1-rs1, Dmxl1, Srfbp1, Lox, Ppic, Gm50366, Gramd2b, ENSMUSG00000118153, Adamts19, Gm4841, Camk2a, Pdgfrb, Hmgxb3, Slc26a2, Pde6a,
Arhgef37, Pcyox1l, 1500015A07Rik, Gm37774, Fbxo38, Spink10, Spink13, 2700046A07Rik, Apcdd1, Gm50128, Txnl1, Wdr7, St8sia3os, Gm50338, Atp8b1, Gm50354, Gm50353, ENSMUSG00000114210, Gm50228, ENSMUSG00000117665, Gm50154, Gm50156, Mc4r, Mppe1, Gm8887,
ENSMUSG00000117891, Mir6356, Mir145b, Tcf4, Poli, Mbd2, Gm8934, Me2, Cfap53, ENSMUSG00000094153, Gm20544, 2900057B20Rik, Pias2, Ark2n, ENSMUSG00000056682, F830208F22Rik, Gm47272, Atp9b, Mbp, Zfp236, Gm10524, ENSMUSG00000117888, 4930445N18Rik, Gm52988, Gm50416,
ENSMUSG00000118200, Tshz1, Cndp1, Socs6, Gm7798, Tcirg1, Rad9a, Gm30082, Ssh3, Syt12, Gm50372, Rbm4b, Bbs1, Yif1a, Rab1b, ENSMUSG00000098803, ENSMUSG00000118263, ENSMUSG00000117807, Cst6, Rnaseh2c, ENSMUSG00000098462, Pola2, Cdca5, Zfpl1, Atg2a,
Map4k2, Rasgrp2, Stx5a, Mir6992, Zbtb3, Ttc9c, Rom1, ENSMUSG00000118100, Gm50324, Rab3il1, ENSMUSG00000064032, Fen1, Tmem258, Myrf, Tmem216, Tmem132a, ENSMUSG00000101264, Ms4a8a, Ms4a3, Osbp, ENSMUSG00000086213, Zfp91, Gm44505, Or10q1b, Tle4,
Gnaq, Mir496b, Gna14, ENSMUSG00000118270, Gm22880, Gm50181, Anxa1, ENSMUSG00000053279, Gm52981, Gm50130, ENSMUSG00000118273, Gm50136, C330002G04Rik, 2410080I02Rik, Smc5, Gm50300, Gm50378, Gm20616, Kcnv2, Cdc37l1, ENSMUSG00000100075, Gm9895, Rcl1, Mir101b, Rln1,
Plgrkt, Il33, ENSMUSG00000084432, Ifit3b, Gm50116, Gm50140, Rpp30, Hectd2, A330032B11Rik, Gm25268, Exoc6, Ffar4, Hells, ENSMUSG00000114796, Gm27042, Tctn3, Pik3ap1, Frat1, Rrp12, Hoga1, Pi4k2a, Avpi1, Gm6937, ENSMUSG00000089377, Slc25a28,
BC037704, Cwf19l1, Bloc1s2, Scd3, Scd1, Gm50337, Sec31b, Ndufb8, Slf2, 4930414N06Rik, ENSMUSG00000117848, Gm6807, 4930505N22Rik, Gbf1, Fbxl15, Cyp17a1, Nt5c2, Gm55328, AA387883, Smndc1, ENSMUSG00000117768, 4833407H14Rik, Gm50394, Gpam, Mir6715,
Casp7, Dclre1a, Nhlrc2, Adrb1, Gm50100, Ccdc186, Ablim1, 4930449E18Rik, Fhip2a, B230217O12Rik, Pnliprp1, Eno4, Gm50440, Emx2, Gm50411, Gm17203, Sfxn4, Grk5, Meig1, Dclre1c, Gm13181, Nudt5, Cdc123, Upf2, Usp6nl,
ENSMUSG00000118578, ENSMUSG00000095951, Gm13219, Gm37866, Gm37766, Rsu1, Gm13270, Trdmt1, Gm13320, Slc39a12, ENSMUSG00000104106, Cacnb2, Arl5b, Nsun6, Nebl, 4930426L09Rik, Pip4k2a, Etl4, Abi1, Acbd5, Hnmt, ENSMUSG00000085330, Noxa1, Tor4a, Tmem210,
Sapcd2, Rabl6, Qsox2, Notch1, Surf6, Adamts13, Dbh, Sardhos, Rxra, Col5a1, Olfm1, Gfi1b, Sptan1, Kyat1, Fubp3, Gm13441, Dnm1, Ptges2, St6galnac4, ENSMUSG00000085397, ENSMUSG00000085742, Zbtb43, C230014O12Rik, Fbxw2, Cutal,
Traf1, Gm35202, Mrrf, Rbm18, ENSMUSG00000081496, Ptgs1, Or5c1, Rc3h2, Rabgap1, Zbtb26, Zbtb6, Mir5128, Psmb7, Nr6a1, Rpl35, Gm13511, Ppp6c, Qtman, Mir5129, ENSMUSG00000098367, ENSMUSG00000099117, Gm13495, Neb, Arl5a, A430018G15Rik,
ENSMUSG00000025201, Arl6ip6, Prpf40a, Rprm, Gm22298, Galnt13, Gm13527, Upp2, Wdsub1, Cd302, Psmd14, Ifih1, Gm13595, Scn3a, Gm13616, Ttc21b, Scn7a, Gm37964, ENSMUSG00000085182, ENSMUSG00000109667, Cers6, Gm38377, Spc25, Fastkd1, Klhl23,
Sp5, Slc25a12, ENSMUSG00000087789, ENSMUSG00000084794, Pdk1, Gm13746, ENSMUSG00000086231, ENSMUSG00000086546, Chrna1os, Chn1, Hoxd4, Gm28230, Mtx2, Gm37243, ENSMUSG00000086813, Ift70b, Ift70a1, Sestd1, Zfp385b, Gm14463, Ube2e3, Gm14469, Nckap1, Itgav, Ctnnd1,
Clp1, Serping1, Slc43a3, Ssrp1, P2rx3, Or5ak22, Fnbp4, Mtch2, ENSMUSG00000118479, Celf1, Madd, Ddb2, Cstpp1, Mir6999, Dgkz, Creb3l1, ENSMUSG00000087018, ENSMUSG00000089073, Cd82, Hsd17b12, Lrrc4c, Gm10800, ENSMUSG00000085417, Trim44, Gm13873,
Gm13996, Abtb2, Nat10, Gm13876, Fbxo3, Hipk3, Tcp11l1, Depdc7, ENSMUSG00000098946, ENSMUSG00000099166, ENSMUSG00000099243, ENSMUSG00000082512, Nop10, Katnbl1, Aqr, Cdin1, Gm13977, G630016G05Rik, ENSMUSG00000086328, 4930412B13Rik, Bmf, Ankrd63, Plcb2, Disp2, Knstrn,
Ivd, Rpusd2, Knl1, Gm14138, Rhov, Vps18, Oip5os1, Rpap1, Gm28042, ENSMUSG00000087458, Jmjd7, Gm52968, Snap23, Tmem62, ENSMUSG00000105465, Epb42, ENSMUSG00000081967, Frmd5, Ctdspl2, ENSMUSG00000087017, Sqor, Sema6d, ENSMUSG00000085797, ENSMUSG00000087682, Cep152,
Usp50, Stard7, ENSMUSG00000103957, Gpat2, Kcnip3, Nphp1, Gm14011, Ttl, ENSMUSG00000087151, Polr1b, ENSMUSG00000087528, ENSMUSG00000086637, Stk35, Snrpb, Cpxm1, Lzts3, Cdc25b, Mavs, Rnf24, 5330413P13Rik, Erv3, Gm14099, Gm22245, Chgb, Crls1,
Gm14104, ENSMUSG00000087585, 4930545L23Rik, Gm36967, ENSMUSG00000085504, Gm14062, Sptlc3, Tasp1, Rrbp1, Gm5535, Ralgapa2, Sstr4, Cd93, Nxt1, Gm14133, Zfp1001, 3300002I08Rik, Apmap, Abhd12, Fam110a, Tcf15, Sox12, Gm14158, Defb21, Rem1,
Mcts2, Tm9sf4, Cdk5rap1, a, Itch, Mir499, Cep250, Gm37274, Epb41l1, Rpn2, Mroh8, ENSMUSG00000077990, Blcap, Tti1, Rprd1b, Tgm2, Bpi, Sack1d, Zhx3, Lpin3, Gm22936, L3mbtl1, Ttpal, Rims4, Gm11455,
Sys1, Eppin, Snx21, Zswim1, Zfp334, ENSMUSG00000085274, Sulf2, ENSMUSG00000085618, ENSMUSG00000088926, Gm14267, Stau1, Ddx27, Gm14291, Rnf114, Gm11476, A530013C23Rik, Gm14321, ENSMUSG00000087684, Gm52960, AY702102, Zfp217, Gm16796, Mims2, Pmepa1, Pmepa1os,
Rab22a, Ppp4r1l-ps, Gnasas1, ENSMUSG00000099106, Nelfcd, Ctsz, Gm14325, Mir1a-1, Gid8, Rtel1, ENSMUSG00000094830, Zfhx4, Pkia, Il7, Gm37647, ENSMUSG00000088004, Pag1, Snx16, Lrrcc1, Ca1, Ythdf3, Gm43834, Dnajc5b, Hltf, Cpa3,
Agtr1b, Tbl1xr1, Naaladl2, Tnfsf10, Gm26040, Mecom, Gpr160, Zfp639, Mfn1, 4930419G24Rik, Pex5l, Mccc1, Mccc1os, ENSMUSG00000083388, Ccna2, Gm5148, ENSMUSG00000089520, Intu, ENSMUSG00000105297, Gm38128, Pcdh18, ENSMUSG00000103012, Gm38357, ENSMUSG00000077420, Mgarp,
Setd7, Gm10728, Gm38034, Gm30292, Frem2, Ufm1, ENSMUSG00000104831, Spart, Dclk1, Tm4sf1, Wwtr1, Gm37926, B430305J03Rik, Mme, Vmn2r4, A330015K06Rik, ENSMUSG00000103513, Gm37131, ENSMUSG00000097968, Gm50014, Gm43516, Lxn, ENSMUSG00000103345, 1110032F04Rik, Slitrk3,
Bche, Rxfp1, Tmem144, Gm42476, ENSMUSG00000102710, ENSMUSG00000056023, Asic5, Gm26771, Tmem131l, Mnd1, Trim2, 4930565D16Rik, ENSMUSG00000074513, Tmem154, Fbxw7, ENSMUSG00000077517, Sh3d19, Gm37855, Fcrl2, Lrrc71, Ntrk1, Naxe, Slc25a44, Fdps, ENSMUSG00000105204,
ENSMUSG00000105654, Pklr, Scamp3, Gba1, Muc1, Dpm3, Slc50a1, Efna1, Gm15417, Adar, Ltap1, Mir190b, Gatad2b, ENSMUSG00000105350, S100a5, ENSMUSG00000105819, ENSMUSG00000105476, Gm37752, Lce6a, Rorc, Mrpl9, Oaz3, ENSMUSG00000104695, Celf3, BC021767,
Gm26279, ENSMUSG00000085956, Tnfaip8l2, Anxa9, Golph3l, Gm42671, Mir7014, Ca14, Anp32e, Otud7b, Bola1, H2ac18, Gm20634, Gm20633, H3c14, ENSMUSG00000105610, H3c13, ENSMUSG00000087610, Lix1l, Ankrd35, Nudt17, 4930442L01Rik, Pde4dip, Hmgcs2, Gdap2,
Wdr3, Gm42938, Gm42941, Mab21l3, Slc22a15, Gm42679, Gm25009, Gm23077, Gm29572, Gm42658, ENSMUSG00000105355, Cttnbp2nl, Kcnd3os, Gm43848, Gm43070, AI504432, Rbm15, ENSMUSG00000106426, Eps8l3, Gstm2, Gm25592, Ampd2, Atxn7l2, Sars1, Wdr47,
Henmt1, Gm17954, S1pr1, Gm9889, Gm43108, Gm43107, Extl2, Slc30a7, Vcam1, Gpr88, Rtca, Lrrc39, Gm43542, Dpyd, Gm42664, Ptbp2, ENSMUSG00000096196, ENSMUSG00000098097, Alg14, 4930432M17Rik, Dnttip2, Bcar3, Gm42836, Gm43568, Gm15399,
Gm43010, Gm43009, Gm43765, Gm42974, ENSMUSG00000105550, Enpep, Egf, Pla2g12a, Gm42663, Gm42449, ENSMUSG00000105331, Npnt, Ints12, Gstcd, Gm43193, ENSMUSG00000104530, Bdh2, ENSMUSG00000104710, Gm42822, Emcn, ENSMUSG00000080330, Mir6380, ENSMUSG00000105427, Dapp1, Gm19708,
1110002E22Rik, Adh1, Adh6a, Mir1956, Gm43723, Stpg2, Gm32693, Gm43678, ENSMUSG00000106540, Gbp7, Gm43802, Gm24457, Gm42705, Lmo4, Selenof, Hs2st1, Clca3b, Clca1, Gm43408, 2410004B18Rik, Ssx2ip, Uox, ENSMUSG00000106515, Ifi44l, Usp33,
Ak5, AI115009, ENSMUSG00000089376, ENSMUSG00000058508, Asb17os, ENSMUSG00000064731, Zranb2, ENSMUSG00000105834, Wls, Lyn, ENSMUSG00000083186, Sdr16c6, Penk, ENSMUSG00000085996, Trp53inp1, Rad54b, Fsbp, ENSMUSG00000085027, Tmem67, Rbm12b2, Gm24908, Pip4p2, Gm11837, Decr1, Ttpa,
Ggh, Ccnc, Coq3, Fbxl4, Gm11891, Gm11903, ENSMUSG00000087049, Ankrd6, Rngtt, Gm11934, Platr9, Mob3b, ENSMUSG00000082008, Smu1, ENSMUSG00000094959, ENSMUSG00000095871, Mir5123, Gm12402, Spata31f1a, Tpm2, ENSMUSG00000085351, ENSMUSG00000088947, Glipr2, 1700055D18Rik, Frmpd1os,
Gm22055, Gm12408, Tdrd7, Nans, Coro2a, Tbc1d2, Gm12423, Gm12434, Stx17, Tex10, Msantd3, Rnf20, Nipsnap3a, ENSMUSG00000083735, Gm12507, Gm12511, ENSMUSG00000085020, Actl7b, ENSMUSG00000099002, Gm25053, D630039A03Rik, Lpar1, ENSMUSG00000086470, E130308A19Rik, Inip,
Gm12543, Slc31a2, Slc31a1, Whrn, Gm25480, Tlr4, Gm11228, ENSMUSG00000110373, Snapc3, Bnc2, Sh3gl2, Rps6, Mir31, Mtap, ENSMUSG00000081876, Ift74, Cyp2j6, Cyp2j9, ENSMUSG00000048747, Tm2d1, ENSMUSG00000088548, Patj, Kank4, Gm24468, 0610043K17Rik,
Dynlt5, Gm12710, Yipf1, Glis1, Tut4, Kti12, Nrdc, Osbpl9, Ttc39aos1, Rnf11, Dmrta2, ENSMUSG00000085256, Spata6, Skint11, Gm15741, Cyp4b1, Efcab14, Tex38, Nsun4, Tspan1, Mast2, Tmem69, Nasp, Mutyh, Toe1,
Btbd19, ENSMUSG00000070834, Ipo13, Artn, Kdm4a, Med8, Szt2, Ebna1bp2, Cfap57, Gm12868, Zfp691, Ermap, P3h1, AU022252, Hivep3, Edn2, Gm8439, Kcnq4, ENSMUSG00000086153, Hpcal4, Mir6398, Rhbdl2, Gm12904, 1700021L23Rik, Utp11,
Inpp5b, Mrps15, Col8a2, Gm12929, Gm12934, Sfpq, Zmym1, Zmym6, Dlgap3, Gjb3, ENSMUSG00000082468, Pef1, Epb41, ENSMUSG00000077323, Gm28872, Gm12999, Rpa2, ENSMUSG00000081647, ENSMUSG00000087911, Wasf2, Tent5b, Gm29942, Dhdds, Cd52, Trim63,
Pafah2, Stmn1, ENSMUSG00000092812, Rhd, Runx3, ENSMUSG00000086884, Mir700, Grhl3, Fuca1, Gm13008, Id3, Kdm1a, C1qc, ENSMUSG00000085833, Cela3b, Hspg2, Rap1gap, Pink1, ENSMUSG00000098364, Rnf186, Tmco4, Micos10, Gm52956, Gm21969, Mir7020,
4933427I22Rik, Rcc2, Mfap2, ENSMUSG00000103366, Srarp, Casp9, Gm52990, ENSMUSG00000096864, Agtrap, Spsb1, ENSMUSG00000080360, Plch2, Pex10, 5830444B04Rik, Slc35e2, Ssu72, Vwa1, Ints11, Cptp, Plekhn1, Noc2l, 1700109H08Rik, Lrrd1, ENSMUSG00000105864, Cldn12,
Steap1, ENSMUSG00000062038, Gm42675, Gm4751, Gm21190, Speer4cos, Hgf, Gm29254, Lrrc17, Slc26a5, Orc5, 6030443J06Rik, ENSMUSG00000106269, Kmt2e, 5031425E22Rik, Tomm7, Gm5575, Tmub1, ENSMUSG00000105858, Asb10, 1500035N22Rik, Galnt11, ENSMUSG00000054116, Kmt2c, Gm43141,
ENSMUSG00000089975, Lmbr1, ENSMUSG00000097561, Mnx1, ENSMUSG00000105999, ENSMUSG00000107201, Abhd1, Mpv17, ENSMUSG00000101678, Gtf3c2, Zfp512, ENSMUSG00000106950, AI839979, Mrpl33, Plb1, Ppp1cb, Prr14l, ENSMUSG00000081618, Uvssa, Gm43459, Gm42867, Msantd1, Rgs12, Acox3, H2af-ps1,
Gm20052, Mir6414, Gm43021, Gm36017, Gm43507, Gm43303, Med28, Gm43092, Gm43320, Dhx15, 9230114K14Rik, Smim20, Gm15820, Pcdh7, 4932441J04Rik, Gm42481, Gm42482, Gm17977, Gm42976, 5830416I19Rik, Gm15823, Gm31363, Gm42565, Tlr6, Gm42725,
Pds5a, N4bp2, ENSMUSG00000106978, Gm42646, ENSMUSG00000106768, Gm43775, Limch1, Tmem33, Gm40314, ENSMUSG00000085363, Atp10d, Slc10a4-ps, Tec, 1700071G01Rik, Gm42571, Gm42734, Gm42732, 1700019F05Rik, Usp46, Snora26, Dancr, Gm43416, ENSMUSG00000106900, Gm19583, Gm43101,
ENSMUSG00000089481, Exoc1, Cep135, ENSMUSG00000072852, Polr2b, Noa1, Gm43594, ENSMUSG00000106282, Gm16579, Gm43055, Ythdc1, Ugt2a2, Mthfd2l, Gm43039, Gm23031, Art3, Cnot6l, ENSMUSG00000104955, Gm24623, Gm43147, Paqr3, Gm8041, Prdm8, Cfap299, Gm35394,
Sec31a, Gm19620, Arhgap24, ENSMUSG00000088474, Slc10a6, Klhl8, Hsd17b11, Sparcl1, ENSMUSG00000097877, ENSMUSG00000094432, ENSMUSG00000105826, Rpl5, Slc26a1, Fgfrl1, Rnf212, Chek2, Hscb, Gm16019, E130006D01Rik, ENSMUSG00000105376, Srrd, Hps4, Gm30529, Crybb3, Lhfpl7,
ENSMUSG00000085713, 1700069L16Rik, Ficd, Gm42797, Svop, Mmab, Mvk, Oasl1, Gm13822, ENSMUSG00000107353, Pla2g1b, Gm42473, Gm14508, B230112J18Rik, Hspb8, Srrm4, Fbxo21, ENSMUSG00000088085, ENSMUSG00000106991, ENSMUSG00000085708, Drc10, Tpcn1, Gm42930, Acad12, Gm42866,
Sh2b3, ENSMUSG00000105795, Pptc7, Gm15842, Fam216a, Gpn3, Gm42829, Gm43360, Rhof, AI480526, Psmd9, Gm24840, Hcar1, Hip1r, Pitpnm2os2, Mphosph9, Mtrfr, Rilpl1, Gm43034, Ddx55, Tctn2, Atp6v0a2, Scarb1, Gm43752, Gm43756,
ENSMUSG00000104971, Gm42979, Mmp17, Septin14, Cct6a, Chchd2l2, Vkorc1l1, Crcp, Galnt17, Gm43187, Gtf2ird2, Eif4h, Limk1, 9030607J07Rik, Abhd11, Nsun5, Hip1, Dtx2, Ift22, 4933404O12Rik, Gm43012, Epo, Gnb2, ENSMUSG00000090873, ENSMUSG00000105408,
ENSMUSG00000081228, Irs3, Zscan21, Mblac1, Cyp3a61-ps1, Prkar1b, Sun1, Get4, Mrm2, Nudt1, Eif3b, Gna12, ENSMUSG00000084934, ENSMUSG00000082308, ENSMUSG00000105714, Zdhhc4, ENSMUSG00000089889, Eif2ak1, ENSMUSG00000093856, Lmtk2, Tecpr1, Gm43267, Zkscan5, Gm43625, 4930573C15Rik,
Slc7a1, 2210417A02Rik, Katnal1, Gm15411, Hmgb1, Gm24105, ENSMUSG00000105790, ENSMUSG00000107271, Gm20488, Gm43150, Tex26, Wdr95, Hsph1, Gm42556, Gm52977, Gm23641, N4bp2l2, ENSMUSG00000106692, Stard13, Bet1, Gm37883, Gm43921, Asb4, Sem1, Mios,
Umad1, ENSMUSG00000083794, ENSMUSG00000065030, Gm44472, Foxp2, Mdfic, Gm43924, Cav2, ENSMUSG00000085264, Wnt16, Gpr37, Pot1a, Prrt4, Irf5, Gm13717, ENSMUSG00000107012, Klhdc10, ENSMUSG00000086542, 2210408F21Rik, Mkln1, Mkln1os, Akr1b10, Akr1b7, Fam180a, Luc7l2,
Hipk2, Mkrn1, Gm10244, Gm26807, Dennd11, Trbv10, ENSMUSG00000102903, Trpv6, ENSMUSG00000107543, Zyx, Tas2r143, Tas2r126, Gm44470, Cntnap2, Gm44141, Rny3, Krabd3, Gm16630, Zfp467, Zfp862-ps, Gimap9, Gimap1, Gm28053, ENSMUSG00000107574, Igf2bp3,
Tra2a, Gm44402, ENSMUSG00000108236, Snx10, Hoxa7, Hoxa9, Hoxa10, Gm44445, Gm24355, Gm4872, Creb5, Gm44080, ENSMUSG00000087670, ENSMUSG00000108081, Scrn1, Fkbp14, Gm44185, Mindy4, Lsm5, Avl9, Herc3, Tigd2, Gm43864, Gm18839, Hpgds,
Tacstd2, Igkv4-78, Eif2ak3, Gm43906, Gm44321, Gm44186, Mrpl35, Polr1a, Ptcd3, Gm44604, Gm29438, Vamp8, Gm26640, Suclg1, Gm44235, Gm32223, Gcfc2, Eva1a, Wbp1, Gm44287, Ino80b, Rtkn, Tet3, Gm43955, Sfxn5,
Rab11fip5, Nat8f2, Add2, Pcyox1, Gm44292, Mxd1, 2610306M01Rik, Gm44418, ENSMUSG00000107780, Cnbp, ENSMUSG00000107798, Gata2, Mgll, Gm43937, Gm44001, Tpra1, Gm44178, Cfap100, Klf15, Gm44236, Gm44105, Hdac11, Tmem43, Chchd4, Gm45218,
ENSMUSG00000108784, Gm17797, ENSMUSG00000097462, ENSMUSG00000045095, Kbtbd8, ENSMUSG00000085413, Arl6ip5, Lmod3, Frmd4b, ENSMUSG00000088699, ENSMUSG00000087946, Gm44045, Gm43953, Pdzrn3, Cntn4, Gm44277, Grm7, Gm20387, ENSMUSG00000044574, Gm44193, Brpf1, Gm43935, Ogg1, Gm15492, Tatdn2,
Sec13, Gm15082, Gm17482, Pparg, Gm44079, Tsen2, Mkrn2os, Efcab12, Mbd4, Ift122, Tmcc1, 6820426E19Rik, Zfp239, ENSMUSG00000093105, Ankrd26, Cacna1c, Wnt5b, Gm16199, Ninj2, Usp18, Gm44148, Gm43922, Gm43934, A2m, Mug1,
Necap1, Clec4b2, Clec4d, Lpcat3, Gm15884, Atn1, Cdca3, Usp5, Chd4, Iffo1, Tnfrsf1a, Cd9, ENSMUSG00000101162, Vwf, Ano2, Kcna5, ENSMUSG00000102771, Gm45869, Fgf23, Tead4, Magohb, Styk1, Gm34224, ENSMUSG00000107771, 4933406J09Rik,
ENSMUSG00000107728, ENSMUSG00000108196, Ddx47, H4c16, Gm43969, Pde6h, Slc15a5, Pik3c2g, ENSMUSG00000089558, Aebp2, Slco1a7, Slco1a4, Slco1a5, Abcc9, Gm7457, C2cd5, Gm23272, ENSMUSG00000087302, ENSMUSG00000086731, 4930479D17Rik, Gm44085, Cnot3, ENSMUSG00000085039, Leng1, Gm15929,
Cdc42ep5, Ncr1, Rdh13, Eps8l1, Ptprh, Gm18973, Kmt5c, Gm24537, Tmem238, Isoc2a, Zfp865, Zfp784, U2af2, Gm45069, Zfp78, Peg3, Zfp772, Zik1, Trim28, Lig1, Zswim9, Pla2g4c, Nop53, ENSMUSG00000093249, Bicra,
Gm45409, Gm45509, Tmem160, Psg27, Psg22, Ercc2, Trappc6a, Bloc1s3, Apoe, Tomm40, Bcam, Gm26600, Gm44658, Gm15465, ENSMUSG00000088354, Irgc, Lypd3, Gm4598, Tmsb10b, Rps19, Gsk3a, Pafah1b3, Lipe, 4732471J01Rik, Ccdc97,
Cyp2f2, Rab4b, Snrpa, Actmap, Numbl, ENSMUSG00000084974, Shkbp1, Blvrb, Zfp59, Zfp974, Gm44744, Rinl, Gm44702, Spred3, Psmd8, Yif1b, Zfp568, Zfp382, Capns1, Gm26810, Tbcb, Polr2i, Arhgap33, Pmis2, Fxyd1,
Scn1b, ENSMUSG00000108737, Gm12781, Cebpg, Gm35611, Rhpn2, Cep89, Nudt19, Dpy19l3, ENSMUSG00000104420, ENSMUSG00000099715, Gm30684, Pop4, Zfp619, Vstm2b, Zfp975, Cd33, Zfp819, Klk1b21, Gm45124, Lrrc4b, Josd2, Mir7052, ENSMUSG00000108322, Vrk3,
Zfp473, Akt1s1, Tbc1d17, Mir707, Pnkp, ENSMUSG00000109111, Gm15545, Prmt1, Slc6a16, Ntf5, Tulp2, Gm45808, Dhdh, Cyth2, Gm45444, Abcc6, Nomo1, Ldha, Gm2788, Gm37613, Nav2, Gm38059, Htatip2, Fancf, Gm44683,
Atp10a, Gm45054, Mir6416, Tm2d3, Selenos, Gm45081, ENSMUSG00000108846, Gm45100, Ttc23, Synm, Gm45102, ENSMUSG00000108828, Gm44692, Gm44946, 6030442E23Rik, Gm5335, Gm30075, Gm45005, Gm7580, Gm30459, Gm26729, ENSMUSG00000108788, Gm44815, ENSMUSG00000108460, Fanci,
Polg, ENSMUSG00000108599, Gm44974, Gm45203, Sema4b, Man2a2, Crtc3, ENSMUSG00000109401, Whamm, Homer2, Btbd1, Sh3gl3, Gm45089, Gm44917, ENSMUSG00000108861, Gm44723, Gm10610, Tmc3, ENSMUSG00000085080, Gm39043, Abhd17c, ENSMUSG00000097016, Arnt2, Zfand6, 2610206C17Rik,
Ctsc, Me3, ENSMUSG00000092071, Tmem126b, 4930567K12Rik, Gm31663, Gm26862, Gm15413, Gm15416, Usp35, Kctd21, Thrsp, ENSMUSG00000108405, Aqp11, Gm45185, Rnf169, Dnajb13, Gm44648, Rab6a, Mrpl48, Fam168a, ENSMUSG00000110195, Anapc15, Art5, Pgap2,
Rrm1, Gm45527, Or51h7, Or51a6, Or51a7, Or56b2, Gm45272, Or52n2c, Or56a4, Fhip1b, Gm45885, Cnga4, Cavin3, Gm45667, Smpd1, Syt9, Dennd2b, Tmem9b, Nrip3, Dennd5a, Ipo7, Zfp143, ENSMUSG00000073867, Sbf2, Ampd3,
Mical2, Parva, ENSMUSG00000085049, Tead1, ENSMUSG00000106046, Far1, Gm45615, Psma1, Cyp2r1, Xylt1, Gm45153, Rps15a, Gm32766, Acsm5, Abca15, Mosmo, ENSMUSG00000097343, Slc68a2, Cdr2, Gm44740, Cog7, Gm44987, Palb2, ENSMUSG00000089631, Slc5a11,
Aqp8, Il4ra, Gm45141, Tufm, Cln3, Nupr1, Gm57854, Dctpp1, ENSMUSG00000108760, Zfp747, Zfp747l1, Prr14, Fbxl19, Orai3, Gm45204, Gm21974, Vkorc1, Mir3103, Bag3, Wdr11, Gm44778, Nsmce4a, ENSMUSG00000109225, Tacc2, ENSMUSG00000109104,
Cpxm2, Gm15677, Gm35147, Oat, Abraxas2, Gm45671, Gm28747, ENSMUSG00000081431, Dhx32, D7Ertd443e, Gm45532, ENSMUSG00000109843, Glrx3, ENSMUSG00000098629, Spef1l, Fuom, Echs1, Cox8b, Hras, Lrrc56, B230206H07Rik, Chid1, Gm16982, Tollip, Krtap5-25,
Krtap5-20, Krtap5-1, Gm49369, Syt8, Lsp1, Ins2, Trpm5, Gm37235, ENSMUSG00000101360, Cars1, ENSMUSG00000086828, Mir3105, Gm44999, Ppfia1, Fadd, Gm44930, Gm44929, Smim38, Zfp358, Camsap3, ENSMUSG00000089956, Evi5l, Snapc2, Timm44, ENSMUSG00000109566,
Gm45074, Gm45073, Abhd13, Tnfsf13b, Gm44714, Cars2, Ing1, ENSMUSG00000093319, Spaca7b, Tex29, ENSMUSG00000107531, Gm45677, Gm25278, 6820431F20Rik, Defa-ps11, Nek3, Smim19, Slc20a2, Plat, Ap3m2, ENSMUSG00000054822, Mir486, Mir3107, Gpat4, ENSMUSG00000103925,
Sfrp1, Ido1, Adam5, ENSMUSG00000110110, Nsd3, Plpp5, Kcnu1, ENSMUSG00000087981, 2310008N11Rik, Plpbp, ENSMUSG00000091154, Brf2, ENSMUSG00000109953, Tti2, Snord13, Gsr, ENSMUSG00000088856, ENSMUSG00000054247, Gm34368, Gm16793, Gm35021, 5430403N17Rik, ENSMUSG00000080592, Dlc1, AI429214,
Vps37a, Cnot7, Triml1, Triml2, Tlr3, Gm45542, Gm45458, Pdlim3, Ufsp2, Cfap96, Cfap97, Gm45253, Gm45245, Acsl1, Cenpu, Gm45576, Ing2, ENSMUSG00000074357, Cdkn2aip, Cldn22, Wwc2, ENSMUSG00000110544, Dctd, Tenm3, Aga,
Wdr17, Hpgd, Fbxo8, Cep44, Sap30, ENSMUSG00000109899, Gm45358, ENSMUSG00000110419, ENSMUSG00000109930, Gm45650, Gm45483, Gm16179, Sh3rf1, 4930512H18Rik, Cpe, ENSMUSG00000092842, ENSMUSG00000109620, Gm32568, Npy5r, Npy1r, ENSMUSG00000110452, Csgalnact1, Zfp930, ENSMUSG00000110514, Gm25661,
Zfp963, Gm20422, Atp13a1, Borcs8, Rfxank, ENSMUSG00000079033, Upf1, Jund, ENSMUSG00000080058, Arrdc2, Slc5a5, Rpl18a, Bst2, Mvb12a, Colgalt1, Zfp882, Zfp961, ENSMUSG00000084610, Gm18924, Smim7, ENSMUSG00000093276, Hmgxb4, Rasd2, Gapdhrt2, Gm45286,
Slc10a7, Lsm6, Mmaa, ENSMUSG00000097174, Anapc10, Abce1, Gm27048, Il15, Elmod2, Tecr, Dcaf15, Gm26887, Gm50464, Rad23a, Farsa, Prdx2, Get3, Zfp791, ENSMUSG00000109754, ENSMUSG00000074178, ENSMUSG00000062704, Gm45497, Cyld, Mir8110, Gm45640,
Gm45643, Gm45290, ENSMUSG00000090778, ENSMUSG00000110216, Mmp2, Ces1d, Ces1e, Gm30606, Gm45873, Mt2, Nup93, Gm15889, Psme3ip1, Rspry1, Polr2c, Cfap20, Cfap263, Gins3, ENSMUSG00000110661, Gm17997, Cdh11, ENSMUSG00000110639, Tradd, Fbxl8, Elmo3,
Lrrc36, ENSMUSG00000104168, ENSMUSG00000110586, Mir7074, Dus2, Ddx28, Nfatc3, Cog8, Nip7, Nqo1, Wwp2, Gm45900, ENSMUSG00000110508, Ap1g1, ENSMUSG00000077549, Gm25321, Cog4, Sf3b3, St3gal2, Ddx19b, Clec18a, ENSMUSG00000076382, Cfdp1, Tmem170, Gabarapl2,
Gm22827, ENSMUSG00000090217, ENSMUSG00000089723, Gm16118, Mlycd, Taf1c, Atp2c2, Gm45747, Crispld2, 6430548M08Rik, Mir7687, Zcchc14, Gm27030, Gm45833, ENSMUSG00000110656, Trappc2l, Galns, Gm15899, A530010L16Rik, Ankrd11, Spg7, Rpl13, ENSMUSG00000064450, Cpne7, Dpep1,
Spire2, Rhou, 6030466F02Rik, Gm4342, Fam89a, Sipa1l2, Map10, Itgb1, Kbtbd3, Ddi1, Dync2h1, Gm32014, ENSMUSG00000111061, Phxr4, Gm17571, Mtmr2, Fam76b, Gm47564, ENSMUSG00000111097, Amotl1, ENSMUSG00000077614, Mir7650, Smco4, Naalad2, Zfp558,
Zfp317, Ubl5, Tyk2, Cdkn2d, Ilf3, Dnm2, Ccdc159, Tmem205, Plppr2, Prkcsh, Odad3, Cnn1, Elof1, ENSMUSG00000111856, Acp5, ENSMUSG00000110759, Gm17545, Septin7, Glb1l3, Acad8, Thyn1, Jam3, Opcml, Gm47677, ENSMUSG00000097701,
ENSMUSG00000111655, ENSMUSG00000111771, Arhgap32, Gm27166, Gm32171, ENSMUSG00000089465, Tirap, Gm48717, Pknox2, Slc37a2, Gm48081, Msantd2, AW551984, ENSMUSG00000111504, Gm21915, Gm16095, Gm16096, Ubash3b, Mir100hg, Gm48742, Mir125b-1, Gm28119, Tecta, Oaf, Gm23326,
ENSMUSG00000111283, Usp2, Drc12, Nlrx1, Abcg4, Bcl9l, Cxcr5, Phldb1, Gm24166, Ift46, Atp5mg, ENSMUSG00000111082, Mpzl2, Gm47596, Tmprss4, Cep164, Bace1, Pafah1b2, ENSMUSG00000111236, ENSMUSG00000111669, Gm47215, Zw10, ENSMUSG00000105991, 2310030G06Rik, Ppp2r1b,
Btg4, Pou2af2, ENSMUSG00000099213, Exph5, Acat1, Sln, Elmod1, Tnfaip8l3, Hykk, Gm36940, Gm47176, Man2c1, Man2c1os, Ulk3, Ccdc33, Stra6, Pml, Neo1, Arih1, Pkm, Myo9a, Senp8, Gm20275, ENSMUSG00000088090, Uaca,
ENSMUSG00000111147, ENSMUSG00000111033, Gm47240, ENSMUSG00000088986, Gm47262, ENSMUSG00000111232, Coro2b, Gm48193, 2300009A05Rik, Gm16759, Rpl4, Zwilch, Snapc5, Tipin, Dennd4a, Clpx, Pdcd7, Kbtbd13, Pif1, Csnk1g1, Trip4, Gm23428, Gm28379, Gm10646, Mir190a,
ENSMUSG00000086399, Gtf2a2, ENSMUSG00000111043, Fam81a, Myo1e, ENSMUSG00000096160, ENSMUSG00000111631, Gm32511, Tcf12, Gm37023, ENSMUSG00000104432, ENSMUSG00000097211, Rfx7, 4930509E16Rik, ENSMUSG00000104273, Pigb, Pigbos1, Unc13c, Gm16551, Gm20649, Atosa, Myo5a, Gnb5, Tmod2, Sack1b,
ENSMUSG00000099094, Gm47795, ENSMUSG00000111580, Elovl5, Gsta2, Cgas, Gm47430, ENSMUSG00000092581, Irak1bp1, Lca5, Gm28477, Gm39388, Ibtk, ENSMUSG00000103715, Tpbg, Gm28231, Nt5e, Syncrip, Minar1, Gm5370, Gm16262, Pxylp1, Spsb4, Gm25607, Gm37113,
Mrps22, Faim, Gm18914, Mras, Armc8, Dzip1l, Nck1, Gm3081, Pccb, ENSMUSG00000100563, Ppp2r3a, ENSMUSG00000100807, Gm29388, Ephb1, Srprb, Inhca, Topbp1, Gm38032, Gm29154, Ackr4, Nudt16, Atp2c1, Gm38314, Twf2, Dusp7,
Parp3, Rrp9, Gm17040, 6430571L13Rik, Zmynd10, Hyal2, Gm9917, Mon1a, Ip6k1, 4930535L15Rik, Gmppb, 4930447F24Rik, Gm37475, Qars1, Qrich1, Gm49209, Ip6k2, Gm23034, Nckipsd, Slc26a6, Pfkfb4, Gm38004, Spink8, Gm42432, Dhx30,
Mir6236, Elp6, Ccdc12, Als2cl, Gm10030, Rtp3, Arpp21, Gm47950, Cmtm6, Osbpl10, Gm48007, ENSMUSG00000080848, Dlec1, Oxsr1, Ccr8, Gm15566, Vipr1, Lyzl4, Ss18l2, Gask1a, Snrk, Zfp445, 1110059G10Rik, Kif15, Gm47159,
Fyco1, Shroom4, Gm26401, Flicr, Ppp1r3f, Syp, Prickle3, Gm14703, Wdr45, Gm45208, Slc35a2, Porcn, Ftsj1, B630019K06Rik, ENSMUSG00000083871, Rpgr, Gm14493, 5730405O15Rik, Gpr82, Maob, Dipk2b, Mir221, Mir222, Rgn, Usp11,
Elk1, Zfp300, Klhl13, Gm14523, Pgrmc1, Akap17b, Snora69, Zbtb33, Mcts1, Gm14565, 6030498E09Rik, Gm7190, Zdhhc9, ENSMUSG00000081180, Elf4, Slc25a14, Gpc3, Zfp449, ENSMUSG00000058932, Gm14633, Fhl1, Htatsf1, Mcf2, Ids, Mamld1,
Mtm1, Fate1, Gabre, Gm8501, Zfp275, Bgn, Slc6a8, Gm25226, L1cam, Naa10, Renbp, Mecp2, Emd, Atp6ap1, Slc10a3, G6pdx, Pwwp4c, Vbp1, Dxz4, Pls3, Gm23320, ENSMUSG00000088278, ENSMUSG00000081358, Tmem47, Gm6964,
Pcyt1b, Zc4h2, Gm14809, Pja1, Eda, Nlgn3, Taf1, Ogt, Cxcr3, Pin4, Gm16511, Chic1, Xist, Uprt, Cypt2, Atrx, Chm, ENSMUSG00000084054, Cstf2, Trmt2b, Tceal5, Tmsb15l, Tmsb15b1, ENSMUSG00000081349, ENSMUSG00000084645,
Rbm41, Mir3475, ENSMUSG00000081568, Amot, Pfkfb1, Maged2, Tsr2, Fam120c, A230072E10Rik, Iqsec2, Gpr173, 3010001F23Rik, ENSMUSG00000082462, Map7d2, Bclaf3, Sh3kbp1, Adgrg2, Gm15243, Cdkl5, Reps2, Gm15203, Gm15201, ENSMUSG00000080394, Gm23786, Ca5b,
Siah1b, Cltrn, Gm17604, Gemin8, Rab9, ENSMUSG00000087677, ENSMUSG00000087340, Gm25651, Mid1
